regulation of vesicle-mediated transport
Xenopus tropicalis, Gene Ontology annotations

Any process that modulates the rate, frequency, or extent of vesicle-mediated transport, the directed movement of substances, either within a vesicle or in the vesicle membrane, into, out of or within a cell.

Identifier: GO:0060627
Parent terms: is a regulation of cellular process; is a regulation of transport
Regulates: regulates vesicle-mediated transport
Child terms with annotated genes: regulation of exocytosis (50); regulation of vesicle fusion (22); regulation of Golgi to plasma membrane protein transport (4); regulation of receptor-mediated endocytosis (12); regulation of synaptic vesicle cycle (1); regulation of retrograde vesicle-mediated transport, Golgi to ER (1); regulation of early endosome to late endosome transport (8); regulation of endocytic recycling (4); regulation of caveolin-mediated endocytosis (1)
Aspect: biological process
Evidence codes: IBA biological aspect of ancestor; ISS sequence or structural similarity

Genes annotated directly (4):
- lyset (lysosomal enzyme trafficking factor): acts upstream of or within, ISS
- pld1 (phospholipase D1): involved in, IBA
- pld2 (phospholipase D2): involved in, IBA
- wdr44 (WD repeat domain 44): involved in, IBA

Further genes annotated to more specific terms (85):
rims1, syt15, syt7, syt17, iqsec2, cacna1f, ferry3, lman1l, stxbp1, cacna1c, pick1, cadps, rab3d, cacna1s, ankrd13b, iqsec3, syt1, syt9, syt3, dtnbp1, rap1a, rph3al, rims3, c2cd5, syt13,
rab28, syt5, lypla1, syt10, il1rapl1, gripap1, cplx4, XB5845204, inpp5f, syt4, rab26, syt11, syt6, LOC100485014, septin5, arhgap8, rims2, rala, dnajc5, bet1l, syt12, flot1, cplx1, septin5.2, baiap3,
LOC100497338, septin4, LOC100496796, doc2b, rph3a, doc2a, cadps2, sv2b, bicd1, msn, iqsec1, rab33b, sv2c, cplx2, syt8, rab2b, lrpap1, unc119, arhgap1, map2k1, smap1, dnajc13, vamp4, nf2, atp13a2,
rap1b, ankrd13a, rdx, wdr81, lyplal1, cbarp, cnst, fmr1, ezr, syt2
